# Hemorrhagic Septicemia, Viral

Organism: Homo sapiens
Source: DisGeNET, all sources
Class: Disease or Syndrome

Score below 0.1, mostly text-mined (7):
CAV1 HIF1A JAG2 THBS1 CDR3 MYOM2 MIR10A

UMLS: C1135869
